microRNA set: PAQR6
Species: Homo sapiens
Database: miEAA, NPInter mature

microRNAs (8):
hsa-miR-18a-3p hsa-miR-1179 hsa-miR-1228-3p hsa-miR-2116-3p hsa-miR-1225-3p hsa-miR-342-3p hsa-miR-942-5p hsa-miR-877-3p
